# TG(20:4(8Z,11Z,14Z,17Z)/20:3(5Z,8Z,11Z)/o-18:0)

Organism: Homo sapiens
Source: Harmonizome dataset HMDB Metabolites of Enzymes
Set type: metabolite
Association: protein-metabolite associations by manual literature curation
Measurement: association by literature curation

Genes (34):
APOA1, APOA4, APOA5, APOB, APOC3, APOE, CD36, CEL, CES1, CETP, CPT1A, CPT1B, CPT2, DGAT1, DGAT2, LIPA, LIPC, LIPE, LIPF, LIPG, LPL, MGLL, MOGAT1, MOGAT2, MOGAT3,
MTTP, P4HB, PLB1, PNLIP, PNLIPRP1, PNLIPRP2, PNPLA3, PNPLA4, SLC27A1

Link: http://www.hmdb.ca/metabolites/HMDB55600
